MP_DECREASED_CAJAL_RETZIUS_CELL_NUMBER
Mus musculus, MSigDB 2026.2.Mm, Mammalian Phenotype Ontology

reduced number of the distinct population of large, bipolar cells, distributed in a continuous band along the marginal zone of the cortex extending to the molecular layer of the dentate gyrus

Exact source: MP:0008031

Members (6):
- Neurog2 (neurogenin 2)
- Dmrta2 (doublesex and mab-3 related transcription factor like family A2)
- Trp73 (transformation related protein 73)
- Kit (Kit proto-oncogene receptor tyrosine kinase)
- Prx (periaxin)
- Psen1 (presenilin 1)
